Organism: Drosophila melanogaster
Source: Alliance of Genome Resources disease annotations
Evidence codes: IEA electronic annotation

Associated genes (4):
- Acox57D-p (acyl-Coenzyme A oxidase at 57D proximal): implicated via orthology, IEA based on ACOX1 (Hsa)
- CG4586 (uncharacterized protein): implicated via orthology, IEA based on ACOX1 (Hsa)
- ACOX1 (acyl-CoA oxidase 1): implicated, CEA (TI{CRIMIC.TG4.1}Acox1<CR00998-TG4.1>) PMID:32169171; CEA (PBac{UAS-Acox1.N250S}unspecified) PMID:32169171 | implicated via orthology, IEA based on ACOX1 (Hsa)
- Acox57D-d (acyl-Coenzyme A oxidase at 57D distal): implicated via orthology, IEA based on ACOX1 (Hsa)

Disease: Mitchell syndrome
A peroxisomal disease characterized by progressive episodic demyelination, sensorimotor polyneuropathy, and hearing loss that has material basis in heterozygous mutation in the ACOX1 gene on chromosome 17q25.1.
Identifier: DOID:0070516
Synonyms: MITCH
Parent terms: is a autosomal dominant disease; is a demyelinating polyneuropathy; is a Hearing Loss; is a peroxisomal disease
